Organism: Mus musculus
Source: TransmiR v3, literature

Activated microRNAs (5):
- mmu-mir-141: PMID 22993445, 23386720
- mmu-mir-200b: PMID 23386720
- mmu-mir-429: PMID 23386720
- mmu-mir-200c: feedback loop; PMID 23386720, 22993445
- mmu-mir-200a: PMID 23386720

Regulated microRNAs, direction not stated (20):
- mmu-mir-106a: PMID 18692474
- mmu-mir-19b-2: feedback loop; PMID 18692474
- mmu-mir-20b: PMID 18692474
- mmu-mir-290a: PMID 18692474
- mmu-mir-290b: PMID 18692474
- mmu-mir-291a: feedback loop; PMID 18692474
- mmu-mir-291b: PMID 18692474
- mmu-mir-292a: PMID 18692474
- mmu-mir-292b: PMID 18692474
- mmu-mir-293: PMID 18692474
- mmu-mir-294: PMID 18692474
- mmu-mir-295: PMID 18692474
- mmu-mir-302a: PMID 18692474
- mmu-mir-302b: PMID 18692474
- mmu-mir-302c: PMID 18692474
- mmu-mir-302d: PMID 18692474
- mmu-mir-363: PMID 18692474
- mmu-mir-367: PMID 18692474
- mmu-mir-9-2: PMID 18692474
- mmu-mir-92a-2: PMID 18692474

Transcription factor: Sox2 (SRY (sex determining region Y)-box 2)
